Organism: Sus scrofa
Source: Gene Ontology annotations
Aspect: molecular function
Evidence codes: IEA electronic annotation

Genes annotated directly (1):
- ADARB2 (adenosine deaminase RNA specific B2 (inactive)): enables, IEA

GO term: RNA sequestering activity
Binding to a specific RNA molecule to prevent it from interacting with other partners or to inhibit its localization to the area of the cell or complex where it is active.
Identifier: GO:0140610
Parent terms: is a molecular sequestering activity
